Gene list: GOBP_POSITIVE_REGULATION_OF_HORMONE_BIOSYNTHETIC_PROCESS
Species: Homo sapiens
Database: MSigDB 2026.2.Hs, GO biological process
Description: positive regulation of hormone biosynthetic process
Exact source: GO:0046886

Members (11):
- DAB2 (DAB adaptor protein 2)
- EGR1 (early growth response 1)
- MC2R (melanocortin 2 receptor)
- ADM (adrenomedullin)
- WNT4 (Wnt family member 4)
- POR (cytochrome p450 oxidoreductase)
- ARNT (aryl hydrocarbon receptor nuclear translocator)
- NR5A2 (nuclear receptor subfamily 5 group A member 2)
- BMP6 (bone morphogenetic protein 6)
- POMC (proopiomelanocortin)
- HIF1A (hypoxia inducible factor 1 subunit alpha)
